Organism: Macaca mulatta
Source: Gene Ontology annotations
Aspect: molecular function
Evidence codes: IEA electronic annotation

Genes annotated directly (1):
- OXER1 (oxoeicosanoid receptor 1): enables, IEA

GO term: 5-oxo-6E,8Z,11Z,14Z-icosatetraenoic acid binding
Binding to 5-oxo-6E,8Z,11Z,14Z-icosatetraenoic acid, a straight-chain fatty acid with twenty carbon atoms and four double bonds.
Identifier: GO:0050646
Synonyms: 5-oxo-6E,8Z,11Z,14Z-eicosatetraenoic acid binding
Parent terms: is a long-chain fatty acid binding; is a icosanoid binding
